Organism: Rattus norvegicus
Source: Gene Ontology annotations
Aspect: biological process
Evidence codes: IBA biological aspect of ancestor; IEA electronic annotation; ISO sequence orthology; ISS sequence or structural similarity

Genes annotated directly (9):
- Dll1 (delta like canonical Notch ligand 1): acts upstream of or within, ISO | involved in, ISS; ISO
- Lfng (LFNG O-fucosylpeptide 3-beta-N-acetylglucosaminyltransferase): acts upstream of or within, ISO | involved in, ISS; ISO
- Plxna2 (plexin A2): involved in, IEA; ISO
- Ppp2r3a (protein phosphatase 2, regulatory subunit B'', alpha): involved in, IBA; ISO
- Ripply2 (ripply transcriptional repressor 2): acts upstream of or within, ISO | involved in, ISO
- Sema3c (semaphorin 3C): involved in, IEA; ISO
- Sfrp1 (secreted frizzled-related protein 1): acts upstream of or within, ISO | involved in, ISO
- Tbx18 (T-box transcription factor 18): acts upstream of or within, ISO | involved in, IBA
- Tbxt (T-box transcription factor T): acts upstream of or within, ISO | involved in, IBA

Genes annotated directly: acts upstream of or within, ISO (40):
Zeb2, Med12, Prkdc, Pax1, Wnt3a, Myf5, Nckap1, Xrcc2, Dll3, Sfrp2, Pcdh8, Psen1, Wnt5a, Psen2, Bmpr1a, Kat2a, Poglut1, Atm, Axin2, Abi1, Tmed2, Ror2, Foxf1, Mib1, Tcf15,
Ep300, Smad3, Hes7, Myf6, Ifitm1, Mesp2, Lef1, Epb41l5, Pofut1, Rbpj, Msgn1, Tp53, Lrp6, Nle1, Palb2

Genes annotated directly: involved in, ISO (8):
- Taf10 (TATA-box binding protein associated factor 10)
- Ttn (titin)
- Foxb1 (forkhead box B1)
- Foxc1 (forkhead box C1)
- Tcap (titin-cap)
- Crb2 (crumbs cell polarity complex component 2)
- Foxc2 (forkhead box C2)
- Nkx3-1 (NK3 homeobox 1)

Further genes annotated to more specific terms (14):
- Otx2 (orthodenticle homeobox 2)
- Dkk1 (dickkopf WNT signaling pathway inhibitor 1)
- Meox2 (mesenchyme homeobox 2)
- Ripply1 (ripply transcriptional repressor 1)
- Tbx6 (T-box transcription factor 6)
- Foxa2 (forkhead box A2)
- Meox1 (mesenchyme homeobox 1)
- Cobl (cordon-bleu WH2 repeat protein)
- Gdf3 (growth differentiation factor 3)
- Kdm6a (lysine demethylase 6A)
- Smad4 (SMAD family member 4)
- Lhx1 (LIM homeobox 1)
- Nrarp (Notch-regulated ankyrin repeat protein)
- Mesp1 (mesoderm posterior bHLH transcription factor 1)

GO term: somitogenesis
The formation of mesodermal clusters that are arranged segmentally along the anterior posterior axis of an embryo.
Identifier: GO:0001756
Synonyms: formation of mesodermal clusters
Parent terms: is a anterior/posterior pattern specification; is a segmentation; is a anatomical structure formation involved in morphogenesis; part of chordate embryonic development; part of somite development
Child terms with annotated genes: somite specification (4); somite rostral/caudal axis specification (14); Wnt signaling pathway involved in somitogenesis (2); axis elongation involved in somitogenesis (4)
